Organism: Mus musculus (genes given as human orthologs)
Source: Harmonizome dataset Allen Brain Atlas Adult Mouse Brain Tissue Gene Expression Profiles
Set type: tissue
Association: gene-tissue associations by differential expression of gene across tissues
Measurement: gene expression by in situ hybridization

High expression (615):
SIRAL2, IFIT2, GIP, PGM5, AP3D1, REEP2, IRF2, TLE1, PEX26, GRXCR1, RPL11, GABRA5, CTSF, UNC13C, CPSF6, NLRP4, TNNT1, VLDLR, PSMD6, SHISA9, ZP3, PABPC1, OR4K2, TDRD5, FGFBP3,
ACOT1, ARL1, FBXL8, EIF5A, KLC3, SF3B5, GJB3, MINDY3, BCL7C, OSMR, ATM, DPH1, SLC25A41, NBEA, SERPINB2, CLK4, SFMBT2, MRI1, TPRG1, SLC25A45, PCDHA2, AMN, PPP1R27, NFKBIL1, WDR38,
WFDC8, USP51, PDXP, TELO2, TOMM6, SAA2-SAA4, BTC, GTF2F1, SLC35E4, RSRC1, SRA1, TSPOAP1, ACOT4, PTPRE, HS2ST1, SLC22A25, USP36, TNFRSF25, NDUFS3, GPC4, GDAP2, FUCA1, GPR3, CCDC121, LAT,
HAUS6, NANS, SCAF11, ACSM5, BTBD9, PDCD1LG2, DDX46, UGT1A1, GGT7, LIN37, PHEX, GBP6, NPAS4, GRB14, VSIG8, CD93, DCAKD, SENP2, CCDC169-SOHLH2, ZFAT, CCNO, CEL, LRRC7, GHDC, TNMD,
ZNF672, PRSS58, EEF1AKMT2, SEPTIN5, IL9R, BTBD7, FYCO1, PALM2AKAP2, ERCC6L2, PRDM6, HOXD4, CLIP2, REV1, LHX4, YBEY, DKK1, COPS7B, MFAP3, MTCH1, NYX, TRIM9, TACC3, UBALD2, CTLA4, CZIB,
CKAP4, KRT12, FBXL21P, MTFR1L, CRISPLD1, ARL6IP5, STK38, MYCL, TTC8, HAUS5, PRKD2, PKDREJ, NDUFS4, SCN8A, NUP37, PTGIS, CLVS2, C21orf91, GRINA, BNIPL, MSL1, SLAMF6, SH3TC2, CDH9, RPS15A,
SEC24D, TRPA1, TBC1D22A, VPS72, SIPA1L3, CSTF1, PRMT7, MMP2, CRISP1, SPON1, GNRH1, SH3BP5, RNF4, OR2T8, PKIA, RHBG, MDM4, KLHL25, MRPS28, VPS18, BRAT1, KRT8, KRT27, ATF6, MAP3K21,
CTNND1, MAD2L1, NEK1, ARSB, TANC1, TDO2, MTFP1, SLC39A6, SEPTIN10, SURF6, DENND6A, TRMT44, SLF2, RASL10A, TRIM33, CDNF, IL1R1, NR1I3, FMO4, SLC13A3, RAPGEF3, AK4, SLC44A5, CRY1, SLC25A51,
IFT57, NOP2, RPL18A, TMEM52, AREL1, LILRA5, BLOC1S4, FERMT1, POLR3GL, UHRF2, BAZ1B, PNPLA1, RRAS2, NOXRED1, RPGRIP1, FKBP5, RNF112, ZBTB6, RRP9, ANKS1B, ADGRB3, UGT2A1, SEMA5A, PPM1M, PTPN3,
HDAC10, ZNF35, OTOP3, TXK, MFAP5, KDM7A, CCDC85A, FAM110C, CTDSP2, LY6G5B, PLCZ1, ASF1A, BLTP2, SLC29A4, BHLHA9, INPP4B, ETV2, MED12, PEA15, PIAS2, CRLF1, PPP6R3, ST7, DGKH, KNL1,
SLC22A6, PJA2, CHDH, RAP1GAP, PRDM5, ELL3, CHST15, HOXB4, HDAC1, DNAJC5B, NME4, TUSC1, NIM1K, NOL4L, C9orf43, RHOB, POU4F3, GLIS3, VSIG10, ADARB2, GNAT1, ZNF292, NUP85, EGR4, KCNG3,
RECQL, PROZ, CASZ1, NEDD9, VCAM1, RGS16, EHD1, MYSM1, MMD2, DNM1L, KCNU1, ADGRF5, CNOT8, AXDND1, PALLD, ABCE1, TAB2, IL5, PI4K2B, THPO, PPP2R5D, NAA40, ORAI2, TCF7L2, TERB1,
AGFG1, TRIM26, NSF, DMRT1, RNF19A, CLEC16A, ZPLD1, COG4, SKA1, KCNC2, SULT1B1, BTBD6, TEDDM1, MTA2, IL10, BANP, THAP11, DIO2, YTHDF3, STXBP6, THOC1, IL20RB, PKP2, DAB2, GPR12,
OR8I2, BARX1, NSMCE4A, FUBP1, DSCC1, SPATA4, TTC19, SELENBP1, ZMAT4, MS4A3, DUSP12, RFC2, BPIFB3, TIPE3, CYSLTR2, SLA2, RPL19, TSPO2, TTI2, CARMIL1, MEGF9, SPAM1, ZNF804A, BTNL2, LATS2,
CCDC136, VGLL2, ACTRT3, ELP2, PCDHGA4, OR6S1, SUZ12, AP3B2, DUSP18, GPBP1, ADAMTS14, LEMD2, RGS14, SEPTIN12, ERGIC1, TMEM61, TLX3, GNG5, CNOT3, GJC1, HSF2BP, CAPG, LHFPL6, SMYD5, PLEKHG1,
AMER3, CRYBB3, SH3GL1, MAP3K12, ARPC5L, ZCCHC7, SLC15A1, ADAMTS15, IL18R1, QRICH2, DGKA, GJB2, CYP7B1, CFAP45, QRFP, NCK1, MFSD2B, DNAJC28, NRAP, NSMCE3, EXTL2, NTNG1, SERPINB13, C1RL, RAB3IP,
C1QL2, PRKCD, FAT4, MUSTN1, VANGL1, MVP, SH3D19, RAB37, ADARB1, ATP5F1D, TNRC6B, SLC29A1, ITIH4, TAF9B, CDON, SERBP1, FOXD1, IRAG1, CYB5R4, TSPAN14, JPH1, ZC3H12A, AP1G1, SSX2IP, PWWP2A,
SLC6A13, HEPHL1, RAB28, B3GALT2, CCDC177, OR4Q3, MCM2, AP5M1, DENND2B, PCP4, NFYC, THRAP3, IMMP2L, RECQL5, MICALL1, IP6K2, ANXA6, DSP, EGLN1, ZNF384, EDEM2, SLC4A7, FYN, SEC23IP, SPN,
CDH5, NR2E3, MTCL3, SYT9, RGS7, TENT4A, HIGD1C, CACNA1C, CRTC1, IGF2, MB21D2, PSME2, COL1A2, TNF, RNF126, CREB5, RNASE12, AFAP1, ELMO2, EDC4, P2RX7, ERCC6L, LAMA1, ZNF496, NT5C3B,
ARMH1, OR51E1, HIC1, RAB38, CRNKL1, NUP188, TBCK, ANKRD40, ELFN2, IL1RAP, SPTLC2, NSMF, CCDC43, KLHL30, ATP7A, DHX33, ACOT8, RAB11B, CLPTM1L, PDP1, PEBP4, RNF141, LRCOL1, TSNAX, WRAP73,
CACNA1G, KCTD6, TOB2, STRA8, ABHD12B, TNRC6C, SCARB1, LZTR1, FCER1A, EDAR, ASTL, IQGAP2, CPT1C, DARS1, SUPT5H, SYT14, GCM2, CD28, C12orf57, POP4, NEO1, MBTD1, LYSMD4, ASPG, EML3,
KIF16B, ECHDC2, PCGF6, MICAL2, WHR1, IRF6, KLRB1, FLAD1, GALNT17, TIGD5, FAM163B, DDX4, KYNU, PPFIA2, ADAM2, LRRC39, XRCC2, ZNF750, SLC71A2, ZBTB17, FBN1, SFI1, SLC8B1, NOTO, GABRD,
MAPK14, GPC1, PPARD, TAFA4, TSLIG1, MLLT10, PNMA3, DSG2, ST6GALNAC3, AKT3, CCDC159, LRRN2, NR3C2, DPY19L2, SASH1, GGA1, LYST, SFSWAP, RALGAPB, BOK, RAG1, HENMT1, MRO, PCDHGB2, FBLN5,
TENT4B, TMEM82, CEP250, MAT2A, BCL7A, ADRM1, C1orf185, RGS8, NR4A3, FOXK1, TMC7, CLIP1, PLAU, ETS1, HECA, TOPORS, CDK5R1, GPR152, ATL3, NID1, GPHA2, IL10RA, TEX55, MYOC, BLM,
TERT, ESYT2, KCNJ9, SLC23A2, EDARADD, MRC1, VPS35, SAR1A, L3MBTL4, PTPRA, EPHA7, NOB1, RAB11FIP5, CDC40, TMEM181

Low expression (621):
DIO1, ST6GALNAC4, FTMT, THUMPD2, RUBCNL, ERVFRD-1, FPGS, TSC22D1, LOC101929469, TTC9C, MYO10, UBL5, TAS2R40, STAMBPL1, TIGD3, NDUFB4, BEAN1, ZNF395, OR1D2, SP8, ZFAND2A, TMEM231, GREM1, DIPK2A, ELMOD2,
PILRB, NODAL, MTO1, BMPR1B, EMILIN3, ZNF879, SLC24A5, CTDP1, PINX1, CFTR, CLN6, INO80C, STK40, CPNE3, BBS5, MCM3AP, PCDHB14, BCLAF3, SMIM8, CEACAM19, GFI1, ADORA3, TCF15, RALB, OR4N5,
RHBDL3, BEX3, GPR62, MINPP1, RPS27A, LIN28B, CHAF1B, CRYBG2, GARIN2, GHRH, SLC17A2, ALOX5, RNASEH1, FANCD2, DACH2, KLK5, TMEM132D, ST6GALNAC1, CIMAP1C, STK11IP, GJD4, PTGER1, ZNF799, FCN1, TAS2R16,
PRMT3, ANKFN1, TYW3, WDPCP, TAL2, DEPDC7, MMP7, XPNPEP2, NSUN6, TMEM185A, BMP10, STAG2, TTK, CCDC191, H1-2, WASF3, TASP1, HTATIP2, ELF3, PPIH, ATG7, NRG4, ITGA2B, DNMT3A, BIRC5,
FCF1, NKG7, XIRP2, UTRN, EPOP, TCP11L1, YARS2, CCNH, SPTSSB, THTPA, NPR3, GIMAP4, MLANA, GRK4, PLK3, EAF2, MOB3A, RPGRIP1L, HIBCH, MRPS2, RPP21, NPB, SLC35F6, MIEN1, PREX1,
CAMKMT, CYB561D2, IRGC, FOXS1, ATP1A1, SPMAP2L, PRPS2, VRTN, YES1, MAGEA11, KATNBL1, MED23, PIGF, USO1, PYY, LETM2, AKR1D1, ATP23, CNIH1, CRYBA2, CDKL4, MIA, CLEC5A, SPECC1L, UPB1,
ARL6, F7, LYRM9, ITFG2, SOX5, SMPDL3A, ARID3A, CAPZA3, LDLRAD4, GULP1, LSM10, ARTN, PRAP1, ANKRD60, PPP1R3F, CDC42BPG, HCK, P2RX2, SPRR3, MRPS6, LIPH, LIMD1, BLOC1S1, SMIM5, DAND5,
LSG1, NMB, TRPM5, RPS6KA6, FAM78B, ISG15, CDKN1A, GPR6, USP50, ATP6AP1, ASB4, SRD5A3, C16orf54, CASC3, UBE2V2, LEO1, HILPDA, DNAAF9, LARS2, GKAP1, DNAAF11, ITGA2, CD3G, TBC1D23, KRT75,
TEX28, EDEM1, LRRC43, INHBE, LRIF1, ACACB, DYNLT2B, SUSD3, ISG20, ARL14, CIDEB, HSPG2, CCDC18, RBPJ, FAM168B, GOLGA5, PLG, EMC6, DHX38, VAMP5, FHAD1, DND1, MLF1, TBX3, CPXM1,
HDAC3, OR10S1, TBX20, ZBTB40, PSMD1, TLX2, GYS1, LCORL, RHOQ, SYNC, MRPS23, MAB21L1, CETN3, ETFDH, KLF11, WDTC1, OC90, MMP1, SLC67A2, KLK14, TNFRSF14, GC, CCDC122, GSTCD, MTMR6,
TMEM260, CDC34, SLC35F4, TNPO1, SCGB3A2, DNAAF5, TMEM62, S100A8, EPB41L5, KBTBD12, DNAJB7, ENY2, TSPAN15, FEZF1, CAPSL, H1-3, DPYSL2, CHSY3, CYB5D1, ATOX1, SOCS5, CDC50B, SLC61A1, ZMPSTE24, ARFIP1,
VDR, TMED3, SLC20A1, NUDCD2, ATP6V1A, C20orf96, ZBTB21, MAOB, RDH16, GATAD1, RPAP1, VPS29, CLCC1, CNGA2, CD72, ALDH16A1, VAPA, CD22, METTL14, DOK2, CORIN, GUCY2D, KRT71, HSD3B2, CCDC126,
HMGXB3, CDK15, ACP6, PIERCE1, SLC30A10, TSTD2, CD274, TEX264, HS3ST2, VCPKMT, UGP2, NME5, NPFF, GTSE1, MGARP, LRRC27, IDE, CYP24A1, TRMT9B, SCAMP3, PADI4, ATP1B4, RNF38, AMBP, COPS6,
SEL1L, SAXO4, BSDC1, AVPR1A, RFC3, UBQLN2, ITGAX, PHB1, DRC2, ANXA9, CUL4A, BACE1, NAT10, KRT40, CMC2, PTGR1, HIF1A, SERINC3, PPTC7, SMIM14, SLC5A11, HSP90B1, ALPG, POU2AF3, EEF1E1,
PNPLA5, ZBTB41, SGSM3, HOXB6, NME2, RIDA, KCTD8, MAP3K19, FANCM, GPR75, RD3, DNAH6, SNX13, VAT1L, IGSF5, BPI, CRTAM, SLC5A1, GP1BA, KLHL14, SLC1A4, ZNF518A, FOLR1, INTS2, SLC5A2,
CFAP20, TEX35, LAMTOR1, SNRPD3, TNFRSF10A, GPX1, INCENP, TTC24, PLA2G2D, TRAPPC2, ATP6V1H, MOSPD1, ITPKC, CFAP69, NANOS3, SLC7A5, XKR6, HOXD8, LNPK, EBNA1BP2, DHX35, SLC7A13, TRIM72, DNAH14, ZNF407,
PPP2R2B, KIAA0040, PATL2, APOC2, SLPI, DYDC2, PITHD1, PMEPA1, BPIFB1, C4orf46, PIM3, CPNE1, NCCRP1, ACTBL2, CD226, GINS1, FIG4, DRC3, SRBD1, CIMIP5, OR52D1, SLC16A5, LRRC73, CEP89, LIN54,
SGCA, BCAS2, PSMF1, ANKS6, LRRC36, SLC22A24, MIA2, PLET1, NOG, RASA2, DUSP13B, PSMB1, FGF23, CHST7, BCKDK, GLB1L3, VPS35L, PHOX2A, CEBPG, ERICH6B, NAP1L4, CHEK2, TEX22, CISD2, TICRR,
BET1, DNAH5, OMG, METTL1, PCLAF, AASS, SPIDR, SMPD1, TTBK1, PATL1, NDUFC2, DEPTOR, CHIA, TAP1, UBE2N, CD180, NOP9, SPRYD4, TMEM255B, HSD17B14, PSMD8, TRARG1, DARS2, IFT27, KLKB1,
SEC24C, CCDC83, CPT1A, KNSTRN, SELP, TAS2R7, ADAM28, FASTKD2, ASB9, KRT73, SDF4, CABCOCO1, NEK9, HOXB1, PSMG2, TRMT11, FMNL3, COX6A1, TYW2, ZC3H12C, RAB29, SPX, SLC22A17, SENP5, PPP1R3D,
NCOA7, MKRN3, SIT1, COPS3, HERC4, SYCE1, ZC2HC1C, EFHD2, VSIG1, CDC14A, ZKSCAN5, COL6A6, VEGFD, NFKB2, PFDN1, HPRT1, TMTC3, N4BP3, MTOR, PAK4, TMEM207, PSKH1, ENSA, DPH7, CASTOR2,
AMFR, GRHL2, SHISAL2B, DENND3, ZNF628, WNT16, KCNT1, SLC10A1, FBLN2, RIOX2, ETFRF1, PPID, PSMB4, FOSL1, MRGPRX3, VEPH1, CSNK1G2, C22orf23, EPYC, CAVIN2, ASB10, RAG2, EPB41L1, COMMD10, PRSS27,
DMBX1, ATR, TGFBR2, MOSPD3, CLEC4A, GNAI1, ZNF688, HOXC13, SAMSN1, IRX4, SRGAP3, GPC2, MAP2, CS, NHLH1, ME2, SERPINA5, NR0B2, HIKESHI, ZFP2, CDKAL1, CCDC38, NFKBID, FAM53C, BTRC,
LAPTM5, TCEA3, ZNF266, DENND2C, C17orf58, SNRNP35, RBP3, NPAS3, CFAP36, TOMM22, CATSPER2, OR4K5, GABARAP, SCN9A, RTN4IP1, EPHA2, IHO1, CYP11A1, SLC49A4, MST1, OR10Q1, SUPT3H, AARSD1, PCNP, CDK2AP1,
NOTCH4, SLC25A30, SPG11, BIRC3, GCH1, MAPK12, CD79B, OR56A3, CYP4F2, ABHD11, BOLA1, RNF168, ZNF408, DSTN, ASB5, DLEC1, ADAMTSL2, TBX6, PSMD2, COPS5, DRC10

Gene list: medial geniculate nucleus
The medial geniculate nucleus is a nucleus of the thalamus that acts as a relay for auditory information. It receives its input from the inferior colliculus and sends information out to the auditory cortex. Nucleus within the medial geniculate body. (BRENDA Tissue and Enzyme Source Ontology, BTO_0002670)
